# HID1

Organism: Homo sapiens
Source: miEAA, miRTarBase mature

microRNAs (12):
- hsa-miR-125a-5p
- hsa-miR-125b-5p
- hsa-miR-188-5p
- hsa-miR-3140-5p
- hsa-miR-335-5p
- hsa-miR-345-3p
- hsa-miR-4319
- hsa-miR-4680-3p
- hsa-miR-4732-3p
- hsa-miR-5580-3p
- hsa-miR-670-5p
- hsa-miR-6866-3p
